Chronic Fatigue Syndrome
Homo sapiens, Enrichr library DisGeNET

Set type: genes associated with a disease
Resource: https://www.disgenet.org

Genes (63):
ACE, APRT, ASIC3, CD14, CD6, CD69, CD9, CHP1, COMT, CTSB, DBI, DISC1, EIF2AK2, ERVK-18, ETV6, FCN1, GCH1, HLA-DQA1, HLA-DQB1, HLA-DRB1, HPSE, HTR2A, HTR7, IFNA13, IFNB1,
IGHG3, IL10, IL17F, IL2, IL6, LTA, MAP3K8, MASP2, MIR126, MIR30C1, MIR30C2, MIR330, MIR99B, MYOG, NOS2, NR3C1, NRSN1, NTRK3, PF4, PKLR, PRF1, PSIP1, PTGS2, PTK2B, RBM45,
REM1, RNASEL, SERPINA6, SESN1, SIGLEC12, SLC6A4, SULT1E1, TH, TMED2, TNF, TPH2, TPPP, XPR1
